Structure: hand mesenchyme
Species: Mus musculus
Database: Alliance of Genome Resources curated wild-type expression
Identifier: EMAPA:17457
Parent terms: is a forelimb mesenchyme; part of hand
Child terms with annotated genes: carpus pre-cartilage condensation (12); carpus cartilage condensation (8); hand pre-cartilage condensation (50); hand cartilage condensation (41); forelimb digit mesenchyme (113); forelimb interdigital region mesenchyme (68); hand joint primordium (3)
Aspect: anatomical structure

Genes expressed here (200):
- Acsl4: (TS23, RNA in situ) PMID:21267068
- Adamts15: (TS23, RNA in situ) PMID:21267068
- Aldh1a3: (TS23, RNA in situ) PMID:21267068
- Ano5: (TS22, RNA in situ) PMID:17418107
- Aqp1: (TS23, RNA in situ) PMID:21267068
- Arf4: (TS23, RNA in situ) PMID:21267068
- Arid5b (AT-rich interaction domain 5B): (TS20, RNA in situ) PMID:11404092
- Arpp21: (TS23, RNA in situ) PMID:21267068
- Atp6v1b1: (TS23, RNA in situ) PMID:21267068
- Bambi (BMP and activin membrane-bound inhibitor): (TS23, RNA in situ) PMID:21267068
- BC061237: (TS23, RNA in situ) PMID:21267068
- Bin1: (TS23, RNA in situ) PMID:21267068
- Bmp3: (TS23, RNA in situ) PMID:21267068
- Boc: (TS20, knock-in reporter) PMID:36265686
- Btbd3: (TS23, RNA in situ) PMID:21267068
- Ccn2: (TS23, RNA in situ) PMID:21267068
- Ccn4: (TS21, RNA in situ) PMID:19185060
- Ccz1: (TS23, RNA in situ) PMID:21267068
- Cd34: (TS23, RNA in situ) PMID:21267068
- Cdh2: (TS23, RNA in situ) PMID:21267068
- Cldn11: (TS23, RNA in situ) PMID:21267068
- Cnmd: (TS23, RNA in situ) PMID:21267068
- Col1a1 (collagen, type I, alpha 1): (TS22, RNA in situ) PMID:10473125
- Col27a1: (TS23, RNA in situ) PMID:21267068
- Col9a2: (TS23, RNA in situ) PMID:21267068
- Col9a3 (collagen, type IX, alpha 3): (TS23, RNA in situ) PMID:21267068
- Crabp1: (TS22, RNA in situ) PMID:2556642
- Ctnnb1: (TS21, immunohistochemistry) PMID:15371327
- Cxcl12: (TS21, RNA in situ) PMID:21038449; (TS23, RNA in situ) PMID:21267068
- Cxcl14: (TS21, RNA in situ) PMID:21038449
- Cyp26a1: (TS20, RNA in situ) PMID:11744378
- Cyp26b1: (TS20, RNA in situ) PMID:11744378
- Dach1: (TS20, immunohistochemistry) PMID:11543628; (TS20, RNA in situ) PMID:11025202
- Des: (TS23, RNA in situ) PMID:21267068
- Dkk1: (TS20, RNA in situ) PMID:19185060; (TS21, RNA in situ) PMID:19185060
- Dkk2: (TS21, RNA in situ) PMID:19185060; (TS20, RNA in situ) PMID:19185060
- Dkk3: (TS21, RNA in situ) PMID:19185060; (TS20, RNA in situ) PMID:19185060; 1 more
- Dner: (TS23, RNA in situ) PMID:21267068
- Dync1i2: (TS21, RNA in situ) PMID:10049579; (TS20, RNA in situ) PMID:10049579
- Ebf1: (TS21, RNA in situ) PMID:15261831; (TS20, RNA in situ) PMID:15261831
- Ebf2: (TS21, RNA in situ) PMID:15261831; (TS20, RNA in situ) PMID:15261831
- Ebf3: (TS20, RNA in situ) PMID:15261831; (TS21, RNA in situ) PMID:15261831
- Ecm1: (TS25, immunohistochemistry) PMID:11165938; (TS25, RNA in situ) PMID:11165938
- Efnb1: (TS23, RNA in situ) PMID:21267068
- Efnb2: (TS23, RNA in situ) PMID:21267068
- Egfr: (TS23, RNA in situ) PMID:21267068
- Eif2s3x: (TS23, RNA in situ) PMID:21267068
- Enpp2: (TS26, RNA in situ) PMID:10473125; (TS23, RNA in situ) PMID:21267068; 1 more
- Epb41l1: (TS23, RNA in situ) PMID:21267068
- Erg: (TS23, RNA in situ) PMID:21267068
- Ext1: (TS23, RNA in situ) PMID:21267068
- Eya4: (TS20, RNA in situ) PMID:9887327
- Fat1: (TS23, RNA in situ) PMID:21267068
- Fbln5: (TS23, RNA in situ) PMID:21267068
- Fgf9: (TS20, RNA in situ) PMID:10474167
- Flnb (filamin, beta): (TS23, RNA in situ) PMID:21267068
- Fmod: (TS23, RNA in situ) PMID:34150754
- Foxc2: (TS23, RNA in situ) PMID:21267068
- Foxj3: (TS20, RNA in situ) PMID:15366017
- Foxo1 (forkhead box O1): (TS24, knock-in reporter) PMID:21397048
- Foxp2: (TS23, RNA in situ) PMID:21267068
- Frzb: (TS20, RNA in situ) PMID:19185060; (TS21, RNA in situ) PMID:19185060
- Fzd1: (TS22, RNA in situ) PMID:9362463
- Fzd4: (TS23, RNA in situ) PMID:21267068
- Gas1: (TS22, RNA in situ) PMID:11231094; (TS20, knock-in reporter) PMID:36265686; 1 more
- Gdf10: (TS23, RNA in situ) PMID:21267068
- Gdf5: (TS21, RNA in situ) PMID:9012517; (TS21, RNA in situ) PMID:15371327; 1 more
- Gja5: (TS23, RNA in situ) PMID:21267068
- Gli3: (TS23, RNA in situ) PMID:21267068
- Glis1: (TS20, RNA in situ) PMID:12042312; (TS21, RNA in situ) PMID:12042312
- Glis3: (TS22, RNA in situ) PMID:14500813
- Grem1: (TS20, RNA in situ) PMID:23633963; (TS20, RNA in situ) PMID:22888807
- Grin2a: (TS23, RNA in situ) PMID:21267068
- Grin3a: (TS23, RNA in situ) PMID:21267068
- Hand2: (TS20, RNA in situ) PMID:19932774
- Hdac4: (TS25, RNA in situ) PMID:15990875
- Hes6: (TS21, RNA in situ) PMID:11044617
- Hmgcr (3-hydroxy-3-methylglutaryl-Coenzyme A reductase): (TS20, RNA in situ) PMID:12829805
- Hoxa10: (TS23, RNA in situ) PMID:21267068
- Hoxa11: (TS23, knock-in reporter) PMID:18942146
- Hoxa13 (homeobox A13): (TS20, RNA in situ) PMID:11850178; (TS21, RNA in situ) PMID:10075839; 1 more
- Hoxd11: (TS20, RNA in situ) PMID:11850178
- Hoxd12: (TS20, RNA in situ) PMID:12198547; (TS20, RNA in situ) PMID:7635045
- Hoxd13: (TS22, RNA in situ) PMID:8106170; (TS20, RNA in situ) PMID:12198547; 5 more
- Hoxd9: (TS22, RNA in situ) PMID:2569970
- Hs3st3a1: (TS23, RNA in situ) PMID:21267068
- Hsd17b7: (TS20, RNA in situ) PMID:12829805
- Htra1: (TS23, RNA in situ) PMID:21267068
- Htra3: (TS23, RNA in situ) PMID:34150754
- Iffo1: (TS23, RNA in situ) PMID:21267068
- Itgb1bp2 (integrin beta 1 binding protein 2): (TS23, RNA in situ) PMID:21267068
- Kera: (TS23, RNA in situ) PMID:21267068; (TS23, RNA in situ) PMID:34150754
- Kmt2c: (TS21, RNA in situ) PMID:16459028; (TS20, RNA in situ) PMID:16459028
- Lbx1: (TS20, RNA in situ) PMID:10653966
- Lef1: (TS22, RNA in situ) PMID:9362463
- Lmx1b: (TS21, immunohistochemistry) PMID:35552394; (TS22, RNA in situ) PMID:9362463
- Lnpk: (TS23, RNA in situ) PMID:21267068
- Loxl3: (TS23, RNA in situ) PMID:21267068
- Lurap1l: (TS23, RNA in situ) PMID:21267068
- Lypd1: (TS23, RNA in situ) PMID:21267068
- Matn1 (matrilin 1, cartilage matrix protein): (TS24, immunohistochemistry) PMID:11102754; (TS23, immunohistochemistry) PMID:11102754; 1 more
- Matn2: (TS22, immunohistochemistry) PMID:11102754; (TS26, immunohistochemistry) PMID:11102754; 1 more
- Matn3 (matrilin 3): (TS23, RNA in situ) PMID:21267068
- Mef2c: (TS23, RNA in situ) PMID:21267068
- Megf6: (TS23, RNA in situ) PMID:21267068
- Meox2: (TS23, RNA in situ) PMID:21267068
- Mmp17: (TS22, knock-in reporter) PMID:28926609
- Mmp2: (TS23, RNA in situ) PMID:1373140
- Mmp9: (TS23, RNA in situ) PMID:21267068; (TS23, RNA in situ) PMID:8132709
- Mospd1: (TS23, RNA in situ) PMID:21267068
- Msx1: (TS23, RNA in situ) PMID:2565810; (TS21, RNA in situ) PMID:9882503
- Msx2: (TS20, RNA in situ) PMID:9882503
- Myl6b: (TS23, RNA in situ) PMID:21267068
- Myod1: (TS23, RNA in situ) PMID:21267068
- Ndnf: (TS23, RNA in situ) PMID:21267068
- Nes: (TS23, RNA in situ) PMID:21267068
- Npnt: (TS23, RNA in situ) PMID:21267068
- Nrn1 (neuritin 1): (TS23, RNA in situ) PMID:21267068
- Ogn: (TS23, RNA in situ) PMID:21267068
- Osr1: (TS23, RNA in situ) PMID:21267068
- Pabir2: (TS23, RNA in situ) PMID:21267068
- Pamr1: (TS23, RNA in situ) PMID:21267068
- Paral1: (TS23, RNA in situ) PMID:21267068
- Pax9 (paired box 9): (TS23, RNA in situ) PMID:21267068
- Pclaf: (TS21, RNA in situ) PMID:16815099
- Pcolce2: (TS23, RNA in situ) PMID:21267068
- Pdgfc: (TS23, RNA in situ) PMID:21267068
- Pdlim4: (TS23, RNA in situ) PMID:21267068
- Pdlim5: (TS23, RNA in situ) PMID:21267068
- Plod1: (TS23, RNA in situ) PMID:21267068
- Pole2: (TS23, RNA in situ) PMID:21267068
- Prdm1: (TS26, immunohistochemistry) PMID:12204275
- Prrx1: (TS20, RNA in situ) PMID:18198333; (TS22, immunohistochemistry) PMID:11747080; 3 more
- Prrx2: (TS25, RNA in situ) PMID:7577675
- Ptch1: (TS21, RNA in situ) PMID:8595881; (TS20, RNA in situ) PMID:8595881; 2 more
- Ptch2: (TS20, knock-in reporter) PMID:25448692
- Ptgis (prostaglandin I2 (prostacyclin) synthase): (TS23, RNA in situ) PMID:21267068
- Rarb: (TS20, RNA in situ) PMID:2556642
- Rasl11b: (TS23, RNA in situ) PMID:21267068
- Rgs16: (TS23, RNA in situ) PMID:21267068
- Robo1: (TS23, RNA in situ) PMID:33347679
- Rspo1: (TS20, RNA in situ) PMID:17035101
- Rtl3: (TS23, RNA in situ) PMID:21267068
- Runx2: (TS23, RNA in situ) PMID:21267068
- Rxrg: (TS22, RNA in situ) PMID:8199055
- Sall1: (TS22, RNA in situ) PMID:11404093; (TS20, RNA in situ) PMID:11404093
- Scube1: (TS21, RNA in situ) PMID:11087664
- Scx: (TS20, RNA in situ) PMID:29453333; (TS20, RNA in situ) PMID:11585810; 1 more
- Sema3d: (TS23, RNA in situ) PMID:21267068
- Sema6a: (TS23, RNA in situ) PMID:21267068
- Serpine2: (TS23, RNA in situ) PMID:21267068
- Sfrp1: (TS21, RNA in situ) PMID:19185060
- Sfrp2: (TS21, RNA in situ) PMID:19185060; (TS20, RNA in situ) PMID:19185060; 1 more
- Slc26a7: (TS23, RNA in situ) PMID:21267068
- Slc35e3: (TS23, RNA in situ) PMID:21267068
- Slc38a7: (TS23, RNA in situ) PMID:21267068
- Slc7a5: (TS23, RNA in situ) PMID:21267068
- Slit3: (TS23, RNA in situ) PMID:33347679
- Smoc1: (TS23, RNA in situ) PMID:21267068
- Sox8: (TS23, RNA in situ) PMID:21267068
- Sox9: (TS20, RNA in situ) PMID:12538525; (TS20, RNA in situ) PMID:15733672
- Spats2l: (TS23, RNA in situ) PMID:21267068
- Ssc5d: (TS23, RNA in situ) PMID:34150754; (TS23, RNA in situ) PMID:21267068
- Stat3: (TS23, RNA in situ) PMID:21267068
- Sulf1: (TS20, RNA in situ) PMID:17593974
- Synpo2l: (TS23, RNA in situ) PMID:21267068
- Syt1: (TS23, RNA in situ) PMID:21267068
- Tagln: (TS23, RNA in situ) PMID:21267068
- Tbx15: (TS23, RNA in situ) PMID:15652702
- Tbx18 (T-box18): (TS23, RNA in situ) PMID:21267068
- Tbx2 (T-box 2): (TS20, RNA in situ) PMID:19248778; (TS20, RNA in situ) PMID:8798150; 1 more
- Tbx3: (TS21, RNA in situ) PMID:8798150; (TS20, RNA in situ) PMID:8798150
- Tbx5: (TS20, RNA in situ) PMID:8798150; (TS21, RNA in situ) PMID:8798150
- Tcp11l2: (TS23, RNA in situ) PMID:21267068
- Tfap2a: (TS20, RNA in situ) PMID:1989904
- Tgfbr2: (TS23, RNA in situ) PMID:8541216
- Thbd (thrombomodulin): (TS23, RNA in situ) PMID:21267068
- Tmem26: (TS21, RNA in situ) PMID:21980401; (TS22, RNA in situ) PMID:21980401
- Tnmd: (TS23, RNA in situ) PMID:21267068; (TS23, RNA in situ) PMID:34150754
- Tns2: (TS23, RNA in situ) PMID:21267068
- Tns3: (TS23, RNA in situ) PMID:21267068
- Tox3: (TS23, RNA in situ) PMID:21267068
- Tpm1: (TS23, RNA in situ) PMID:21267068
- Trpv4: (TS23, RNA in situ) PMID:21267068
- Twist2 (twist basic helix-loop-helix transcription factor 2): (TS23, RNA in situ) PMID:21267068
- Ube2i: (TS20, RNA in situ) PMID:11025202
- Vat1l: (TS23, RNA in situ) PMID:21267068
- Wif1 (Wnt inhibitory factor 1): (TS20, RNA in situ) PMID:19185060; (TS21, RNA in situ) PMID:23087175; 1 more
- Wnt10b: (TS22, RNA in situ) PMID:9362463
- Wnt11: (TS21, RNA in situ) PMID:19185060; (TS20, RNA in situ) PMID:19185060; 1 more
- Wnt16: (TS21, RNA in situ) PMID:15371327; (TS20, RNA in situ) PMID:19185060; 1 more
- Wnt4: (TS21, RNA in situ) PMID:15371327; (TS21, RNA in situ) PMID:19185060
- Wnt5a: (TS22, RNA in situ) PMID:2279700; (TS21, RNA in situ) PMID:19185060; 2 more
- Wnt5b: (TS21, RNA in situ) PMID:19185060
- Wnt9a: (TS20, RNA in situ) PMID:19185060; (TS21, RNA in situ) PMID:19185060; 1 more
- Wnt9b: (TS20, RNA in situ) PMID:19185060
- Wrnip1: (TS23, RNA in situ) PMID:21267068
- Zfhx3: (TS23, RNA in situ) PMID:21267068
- Zfp185: (TS23, RNA in situ) PMID:34150754
- Zim1: (TS23, RNA in situ) PMID:21267068

Further genes annotated to more specific terms (114):
Zic5 Creb5 Fgfr1 Mir140 Fgf12 Tshz1 Igfbp2 9530018H14Rik Sgk1 Stc1 Tmem119 Bmp6 Nedd9 Sox11 Met Nog Podn Ihh Fgfr2 Cdon Galnt9 Sema3a Zfp704 Unc5b Gli1
Bnip3 Gas2 Jazf1 Irx1 Stra6 Pappa Unc5c Rarg Extl1 Utrn Igfbp3 Runx3 Pcsk6 Adam12 Axin2 Mecom Il16 Ccn1 Dvl2 Lhx9 Cdh5 Trps1 Myb Smad5 Irx2
Sostdc1 Bmp7 Robo2 Sned1 Thsd7a Dcx Hmgn1 Unc5d Klf6 Gli2 Papss2 Negr1 Fgf7 Por Bcl2 Lrrtm1 Ror2 Prickle1 Appl2 Spred2 Lsamp Hoxa5 Ano6 Irx5 Wnt2b
Igfbp5 Tcf7l2 Akr1a1 Smad1 Dbx2 Foxf2 Meis2 Bmpr1b Pcsk5 Col10a1 Irx6 Col8a1 Ndrg2 Rspo3 Igf1r Rara Ntm Gdf11 Eomes Wt1 Igf2 Ndrg3 Tead3 Nell2 Bmp4
Osr2 Col2a1 Irx3 Cytl1 Sec16b Six1 Foxc1 Pcna Cpxm1 Ofcc1 Slit2 Bmp2 Rab28 Dcc
